# EGLN2 (egl-9 family hypoxia inducible factor 2) (part 2 of 3)

Organism: Homo sapiens
Source: TFLink, small- and large-scale evidence

Targets, continued:
ZNF134 TRIB3 KPNA2 CNNM3 CCDC78 STYXL1 TRIOBP PLEKHF1 CTPS2 LSS MED9 PELP1 GHDC NIT1 ZNF564 WNK4 LRRC23 TMX2 BHLHA9 TMEM35B ZNF221 PHF7 EPS8 DLG2 METTL4
ALG14 NDUFAF3 DOK1 CEP76 UQCRB TMEM63A FRA10AC1 DECR1 CRACDL PSME3 IFI16 WDR53 KREMEN2 TMPRSS13 BPHL METRN THOC2 HEXD ABCD1 BRINP3 TRAM1L1 CIMIP2C CLOCK MRPL18 MIEF2
AKAP13 VPS13D PCNP ZNF764 AGFG1 PAIP2 TMEM52B ANO5 TMA16 RNF2 FAM124A FBXL18 GP9 REXO5 HMCES KIAA0408 ZNF518B ACVR2B SNRPG ULBP2 SNRPB2 GORASP2 SLC26A2 CP LMBRD2
YIF1A MYBPC2 REV1 ZMYND12 AP5S1 NMRK1 PKP4 ATXN10 TBC1D9 HYCC1 SHF GTSE1 ZDHHC13 RNF19A LPIN3 FLYWCH2 ZNF625 ASPNAT RNASE4 MRRF RGS10 GDAP1 CC2D1B CINP POU3F2
E2F1 PMPCA BABAM1 FEM1C GINS4 PRPF6 SYT7 SPACA5 LOC645967 ZSCAN16 BUB1B SPRYD3 MYL12A GPRIN1 SHFL ADCY7 CAPNS1 YAF2 KRT24 CSNK1E MRPL51 LRRC7 EFNA3 HSDL2 DIMT1
CCT8 ZFYVE28 DAGLB NDUFS1 ZNF329 CELF5 L3MBTL2 RFX3 THOP1 DDRGK1 TECPR1 ASXL1 DCC OGA TICAM1 PPP1R21 PARD6A SRR TJP3 XPO5 SRRM2 EXO1 COX5A FAM193A SDE2
NPHS1 SRSF3 RGS5 EIF4EBP3 GOPC KIN STK11IP ZSCAN26 SCUBE2 FAM221A KCNQ4 TMEM272 KCND2 DMGDH MRPL2 LRRN2 ATP6V0C IPMK PSMB7 GPT2 ZNF48 NKAIN2 SNAPC4 MSANTD2 RAI1
KCNA7 MYPN GMPPB TLR2 PML ANKRD49 GMEB2 TRA2B UBL7 SEMA6A C14orf93 DNAJB4 ZNF90 BORCS7-ASMT ZNF570 PSKH1 USP54 ANKRD10 FARS2 SLC67A2 OSCP1 ADH5 ZNF93 CDC42BPG ZNF780B
WBP1L LARP7 PPP6R1 MORC2 LRRC38 MED24 SLC35F6 SPOP YWHAQ ALG6 SACM1L USP13 CHERP CHST10 SPTBN4 MED4 SIRPD ARL6IP1 LAMC3 SERTAD2 GPR155 SUSD6 SLC25A4 CORO1C GCFC2
GAS2L3 ZNF528 CYP39A1 ZNF33A CDK5R1 RNF34 SLC25A32 CCDC93 PEX12 JADE3 SNAPC5 CHAC1 UGGT1 HNRNPDL SAP25 COPS7B LEMD1 DEPTOR SAPCD2 NEK5 POLR1B NUP54 RAI14 SPEN CDC42EP2
RPN2 PKP1 CCNYL1 TMEM203 ELMOD3 URAD SAP18 CEP162 GSTO2 ARHGAP8 RPS19 USP35 SOX9 CCDC174 FAM32A ARL6 HSPH1 PCDHA3 ELOC PODXL2 EPHX3 TPRN PLA2G15 CHD1L SLC4A1AP
ORMDL2 MAFK PLEKHG2 MXRA7 ZNF107 ZNF32 MTMR4 UBTD1 ZBTB5 TWSG1 RPS3A ERCC6 EIF3D KIF3A COPA ZDHHC9 POLR2G ELAVL3 TCEA3 NIPBL PIAS3 TXNDC17 RSBN1 ASNS MRPL19
AXIN1 YWHAB RNF157 CERCAM SLK TZMP1 ZNF181 LIPH LYPLA1 SPAG16 MRPS27 ORC5 NPAS2 FNDC8 NOP58 WASF1 PLRG1 IFRD1 JUN ZNF98 DNAJC17 EIF1B LRCH1 LDB1 ZNF233
CDV3 LARP4B AIDA FOS PTGES CAPN8 CNGA4 IL1R1 ALDH4A1 HSPE1-MOB4 AKIRIN1 CRY1 ABCD3 CILK1 G6PC3 SLC12A1 USP16 ABITRAM HNRNPH2 PWP1 FBL TWF1 CD22 LRBA HS2ST1
ONECUT2 STX16-NPEPL1 PPP2R2D ZNF594 PMEL ARPC1B KCTD7 CA13 HSPA13 CDC26 TBX1 MTRNR2L1 ZNF26 IL10RB ZNF234 CCDC12 KCTD5 SCD5 ZBTB14 PAK4 SMIM35 TEKT3 XKR9 FBXO30 PPP5C
PUS7L CPLANE2 OSTF1 TFDP1 RNF139 RAP2B MRPL58 RPS13 SMIM30 TRPC1 REXO1 THAP7 TMEM41B MRPL4 SGPL1 DYNC1LI2 MAD1L1 ZFYVE16 CPSF3 NEMP1 BOLA3 LIX1 UNKL CNIH2 SDF2L1
LRRC63 ZZZ3 CDKAL1 KDM2B UNC13A SLC46A3 DNAI1 ANKRD46 USP39 GRB14 SOWAHA DNASE1L1 TENT5A TRAK2 SF3B6 PSME1 SIX3 CNOT4 MCM10 ZNF212 ID1 SLC35D1 ADGRB3 SEMA4B RPSA
UQCC1 TTC38 PPM1E SLC41A1 SECTM1 RFLNA HDHD3 NFKBID PDRG1 PCDHB5 RND2 ZNF513 C12orf76 PANK3 TTPAL AZI2 STMN4 HSD3B7 LRRC75B IKZF5 PXMP2 AKAP3 FAAH2 CYP2W1 TNFAIP1
OVOL1 ADAM17 C2CD4A RTN1 ZG16B RAB11FIP1 SLC15A3 C1QC ALG8 MPV17L2 NRTN DST CYP4B1 MAP3K11 CDA CCDC137 POLR3F SRRD KIF11 ASPHD2 NCSTN ZBTB33 SLC12A3 HNRNPF PJA2
C1orf74 NHSL3 BRMS1 PITPNA ELL3 RRAS TMEM256-PLSCR3 NT5C FBXL12 CGRRF1 PPP1R12A UBE2S FOXRED2 FZD4 MRM3 PIP5K1C PRSS35 NSG2 CROT CCT5 ALKBH1 POP7 FMNL2 MRPL28 ATMIN
YBX3 MRPL40 PARP2 GBF1 PPP2CA MKNK1 BIVM CAMKV BEX4 MR1 TMEM250 TLN2 FUS MRPL14 EPC1 ERCC3 RNF146 UBA6 CRLF3 RAP2A PDZD9 CD68 SYPL1 HNRNPLL R3HDM2
CTU1 CCL27 SEPTIN4 PCDHB3 PTK6 LRRC46 TSFM TAFA3 ZNF16 IGSF3 H2BC26 SHC4 TET3 PGPEP1 IQCE ZSWIM1 SCYL3 RAD51 DEDD2 ATOSB ATP2A3 ZDHHC3 RMP64 TTBK2 RPS14
ZNF727 NDUFS4 NDUFA7 RRM2B NCKAP5 SLC33A1 COMMD9 GTF2H3 GAR1 COPE MTSS1 HHEX RPL35A ZNF282 USP25 CRAMP1 ITGA7 EIF1 COL19A1 XRCC2 DHX34 MROH5 NTF4 TRAV4 PTGES2
ARF1 RBBP9 SCAPER RBM38 ITGA1 PGAM5 ARRB1 SNURF SMARCAL1 C19orf38 IFNGR1 MCRS1 CFAP90 RWDD3 FOXO6 TMBIM6 ECT2L SCAMP5 PSMB6 PGD NSA2 ARIH2 MTIF3 GEMIN8 HDAC10
MRPS34 TACO1 SLC10A3 MYL9 SLC5A5 FAM120A MRPL10 LMF2 ECHDC3 TRMT2A TAF10 SLC2A4 ZKSCAN1 SERBP1 RIOX1 HSF2BP NAA30 THUMPD2 IDE SKIDA1 ACLY ELK1 LRFN2 SLU7 KCNG1
TCF25 RGS12 DOCK8 ZNF316 YPEL5 PSMC3IP SEL1L2 KCNJ4 PRR13 TPP1 ZER1 AXIN2 MAPKAPK5 EMX1 EIF4EBP1 PRKAR2B ATF6 SYDE2 PRKAG2 STARD4 RNF217 RPRD1A CHCHD6 KMT5A TMEM70
EXPH5 ANKRD17 PRKACA SLC2A12 PPP2R3C MED19 DLX3 ATRIP CACNA1S OCIAD2 TONSL ITGB5 CSKMT KDM3A ANKHD1-EIF4EBP3 TMEM179B CFAP69 GLRB MMAB ARMC8 EIF3K AMOTL2 TMOD3 NMD3 TLR6
AP4M1 NAAA RNASEK ZNF708 MACROH2A2 RWDD2B ZNF135 EPHA2 ZNF300 IDH1 B3GALT6 ABHD14B ZNF696 GLG1 MRPS11 RSU1 FAM174C PXT1 RPL29 JADE1 ALG9 PTMS SNCB YWHAH ZNF718
RABGAP1 ZNF510 SMPD2 CCNB1 RPS7 CHCHD4 METTL1 TLCD3B SEC13 GABRA1 ZNF629 ABLIM3 TMEM79 EVA1C PITPNC1 SNRPD2 ARC SETD3 S1PR1 DRC9 UAP1 HIP1 USH1C MANBAL RPL10A
TRIM6-TRIM34 CPQ TNFSF9 NAT14 FOXP2 RPA1 PTGR3 GNAZ UBE2D4 TM7SF3 SLC2A10 DUS3L ADRB1 ACVR1C ANXA11 TIGD1 ZFX ZNF14 RAB39A GRK4 TOMM40 CAPRIN2 ZNF184 RAD9A GMNN
PFKFB3 MBD3 NARS2 UGCG SRSF4 ATOH8 TOMM6 AP3B2 ZNF121 STX2 FIGN CREBBP ADIPOQ SNRPA1 DEDD SNAPC2 EARS2 SMAP1 SCN1B WRAP53 CSNK1G1 MRPS15 ST6GALNAC1 POLR3K ZNF576
NAGA EIF4EBP2 SUSD4 SMIM15 DHX32 TBC1D25 ZNF521 SACK1D DYNC2I2 TMEM145 NKX1-2 SEC62 ENTPD7 TBC1D8B ERGIC1 ALG10B THEM6 EXOC7 LRRC59 BTBD3 OS9 BLOC1S6 SULT1A1 PLEKHH1 ZNF567
CIAO1 AQP8 ARL2BP PRKAB2 AARS2 CYLD SLC7A7 EXOC4 ZBTB21 DRAP1 FTH1 CSE1L FAM217B GNPTAB MET PALS1 ZNF177 TRIM58 RIOX2 WDR73 REPS2 TMTC2 RBM47 SEL1L TRAP1
FAIM MAPDA ACAD11 USP21 DSG2 PSMD1 WDR5 BLM C4orf50 MS4A6E RECQL ETFA SRD5A1 NUBP1 CYB5A MTERF3 DNAL1 ENTPD3 PPP1R3B BCKDK ODR4 VWA8 ACOT6 TMEM117 MESD
KPTN LPP PGBD3 RBSN PHB1 COPB1 ANKRD13A P3H3 ATP7B RAB7A PRPF40A ADD1 ZNF582 SYT17 TNPO2 TRIM4 WDFY3 RAB12 CHTOP ATG12 CREM NELFA CYP2F1 TCF3 DUSP2
BLTP3B LPCAT1 MKKS GTF2A1 LFNG THAP4 FHOD1 KIF21B WWC3 RNF20 ZNF37A OLA1 MS4A13 ATL3 AHNAK2 GDPGP1 HAGH TSPAN9 CYP27A1 IMPDH2 PTRHD1 RRAGD BCL11A ZNF79 ADCY3
POFUT1 FCHSD1 HNRNPUL2 IGLV1-47 CHMP1A TFIP11 ATG2A PTPA NUP188 CT62 ARFIP1 MANF RAB5B RNF11 P4HA1 WRN TMEM221 DHX40 DRC12 BLTP1 ZSCAN22 CHST3 CHD6 NDUFV3 TNRC6C
HSP90AB1 PNN KDSR KIAA0930 SAMHD1 ZBTB41 TDP1 ZNF772 HIKESHI IGLV3-12 SHQ1 PDK3 OIP5 DET1 ANKRD6 ST3GAL5 MTR HIPK1 SAC3D1 CEP131 CHMP4B MRPL46 TRIM65 PARP9 CISD2
PALS2 FZD8 UNC50 P3H4 MARCHF4 IL1RAP THADA NFX1 TOB1 AKR1D1 SUMF1 FAM171A2 ITCH ZNFX1 FASTK GPR35 MARCHF8 KCNT1 CASP6 PIM3 ZFP62 BTK FAM222A EIF3J ZC3H10
SNED1 NCAPG CHMP2B CCNH CLP1 JADE2 TMEM258 GEMIN2 EXOC2 NLRP3 COX19 HDHD2 ODF2L SLX4 FAM219A NBEAL1 COL5A1 CIAO2A ZNF691 SLC30A7 PRR18 CRCT1 URM1 FREM3 GUCA2A
GRIK3 ILF2 TRAPPC2 TULP3 TPRG1L RPL5 ANKRD31 GTPBP3 LNX2 BTBD6 EXOSC2 VPS45 LACTB KIAA0825 PEX5 B4GALT4 COXFA4L3 SMIM14 EXOSC5 FBXO27 ZNF782 WNT11 ZNF628 CPSF6 CRKL
AARSD1 SH2B1 DOT1L AVL9 NOS1AP SUGCT SLC35A2 TM2D1 NUP58 LBHD1 NPPB NPTXR GAS2L1 TEDC1 KREMEN1 NSRP1 FUT2 ZNF627 CS RASSF2 SLC38A10 SHB IAH1 GSTA3 RIGI
UBE2E2 ADAMTS15 TSPAN33 TOP1MT TRA2A RRP1B RFXANK CRTC3 ZNF763 TAX1BP3 WDTC1 NMBR PMF1 PTPRE PDE5A MADCAM1 NAA80 GPRIN2 ZNF224 CNST ZNF322 OPA1 DCAF16 TSPO MINDY1
ARFGAP2 ZFPM1 RPL39 RSPH3 TMEM143 SH3RF1 H3C1 PLEKHA7 DHDDS PTDSS1 PSMA4 SNX18 FBXO42 TRIM68 ACSM5 REEP6 NOM1 FLVCR1 TMEM9 NEURL4 PTGR2 TM2D2 DNAJC5B MFSD11 VAMP3
NUDT13 RBM24 ZNF830 C8orf82 PET100 COA8 ADSL CCDC120 KCTD2 POLR1F FOXI1 UTP14A TICRR SLC25A12 ALOXE3 DNAJC27 EIF2AK4 ARAP3 CCNG1 RMND1 SMCR8 XBP1 GALT KLHL40 MKNK2
TSC22D3 CNRIP1 LSM11 CLCN2 NPPC SUPT3H ELAVL2 PAQR3 SLC30A1 LMBR1 ZMIZ2 SLC9A7 TMEM42 KAZALD1 TRIL FFAR4 BRINP1 SYK GID8 COX20 C19orf25 SETD2 LYPD3 ORAI2 ECSIT
CUL7 CDCA2 GPATCH8 MROH1 TSEN54 LOC102723971 GRB7 SMURF1 FANCL F11R ZNF616 GSS RNPS1 BAX ACTR1B AGRN L3HYPDH SYT4 ZNHIT2 SAMD10 HP1BP3 CCN4 PRR34 TSLIG3B G3BP2
TDRKH HMGB1 MSMP SLC52A3 NPFF FASTKD2 BICDL2 WASHC2A RPL21 CCNT1 SCAF4 ZSWIM9 ALDH6A1 CLMB SCRN3 ZCCHC17 VTN MFAP3 SCFD1 DPH2 CHCHD2 CCND3 SNRPD3 ZFAND2A HPSE
FOXF1 PCDHGC3 WBP4 GPR153 ZNF814 CTNNA1 RPAP3 DYRK3 C10orf53 PTS RSPH6A PDCD6 ZNF599 FAR1 ZNF786 BDH2 EME2 PIGA UBE2L5 FRMD3 MMP25 EBAG9 NUP62 FLRT2 CNIH1
SIRT5 SLC17A5 USP27X TRMT2B ANKRD34A DGUOK RPL41 NPHP4 SYS1-DBNDD2 EHHADH TMEM69 PPIG PTPN13 BOP1 KDM4D CSNK2A1 CCDC159 SLC22A31 MRPS18C CCDC43 TM4SF4 GJA3 DUSP11 PTPRJ HUS1
C1R AGL SMPD1 ETF1 MCAM SCNN1G REX1BD GPR176 BTBD9 AGXT OPN5 MGP KLRK1 ADAM9 TMEM182 ABI2 GOLIM4 FIBP PDCD6IP INPP5K ZNF182 ABL2 RPS4X COG3 OTOP2
LAMTOR2 USP22 POLE ADAR PRDX6 KANSL2 TRAPPC3 MAP4K1 ABTB2 PRAG1 KIF15 UVSSA HDAC1 SVBP ZNF296 RBM19 VPS16 TNFAIP8 CXADR INKA1 STC2 ATPSCKMT ANKRD12 NDUFS3 CMPK1
GRIFIN ATP2B4 PGM1 PFKFB1 CMPK2 STX5 IL5RA LYPD5 H6PD PIGF ISG20 RRAGC PLAG1 SCRN2 IGSF9B BCAS2 FXYD5 DEFB132 LARP1 MORN4 NOC3L CENPH ARHGEF28 ABCC12 KMT5B
WDR24 RNF38 NOD1 KTN1 ID2 HSPA5 GXYLT1 TIGD3 FGF7 FZD9 KLRG1 PRTFDC1 RCC1 ERCC6L2 VGLL4 UNC5B TSLIG1 CDC16 IL2 MX2 ZNF268 PRICKLE4 TMEM245 JMJD4 PHF20
TMEM169 PPY PKP2 CASZ1 ARL6IP5 NFKBIA KLLN TEC DUSP7 TRMT10C TFDP2 CHST12 PRR5-ARHGAP8 ABHD18 EFNB2 MPZL1 TSSK6 APBA2 APOL6 RAP1B TNFRSF13B ANKRD55 PAOX FEN1 NNT
SEMA4A PDLIM7 CACHD1 RNF169 ABCB10 DMC1 MEX3A ILKAP CPTP CIRBP AIFM1 PLXNB3 SEPTIN1 PLAGL2 DBF4B UQCRQ ACER2 SOX5 BLOC1S2 TMEM33 ZC3H7A YOD1 PPARD FKBP9 GET1
CSTF2 ARV1 ANKRD50 ABTB1 NUFIP2 CBX2 NXPH3 DYRK2 CCDC97 OPTN FGF1 CYB561 SHANK2 PARS2 AKIRIN2 SRP19 ABHD3 MIPOL1 EMP2 PLCG1 TOMM70 ARHGAP40 CD99L2 SAAL1 BLOC1S1
UBA1 ZNF440 ARHGDIA HYKK MRTFA TTLL1 DNA2 POLE2 GJB3 IL23A ZNF621 EMC2 IFT70A SNX27 VPS53 NPM3 ADAMTSL4 DDX6 IFT27 NSUN3 HAS3 HYAL3 BSN CCND1 ZNF24
MRPS31 JPH1 PPP2R5E PIANP MAEL DIRAS2 ILF3 C19orf12 ACTR1A TMED4 MOB1B BTRC ITFG2 TMX4 COP1 RMI1 EIF2B1 MTERF2 GNB5 MALT1 LRRC20 UFL1 GMEB1 FADD IPO4
QSOX2 ROMO1 DSN1 SIK3 RTN4IP1 PPIE ATP6V0E2 VPS41 CHFR C5orf15 WDR25 CNOT8 KCNH3 RPUSD1 PCID2 WDR83OS RPL8 SFXN4 DENND4A ZSWIM3 RAD54L NR2C2AP CENPN CFAP298-TCP10L RBM25
BSDC1 FEM1B TYK2 MEGF8 PERCC1 PCNA ZFP28 ANKRD2 NR2E3 CCDC24 VDAC2 ARFGEF3 ZNF7 THBS3 ZFP14 POLR1E GFUS STN1 SPATA32 ZNF507 RFX7 BNIPL STAC OGFOD1 FAM177B
THOC6 CMIP PJVK PGCKA1 BDKRB2 HAP1 TP53BP1 C3orf36 ITGA2B BRINP2 ACAP2 BBOX1 CCT2 RNF166 RASGEF1C LGALS1 PROCR F3 KLHDC7B ZNF544 TAF1 PIK3R3 ZNF410 DESI2 GTF3C1
SLC25A37 ANO8 MACROD2 TMEM177 RADX PPM1M ZNRF1 SNX21 GPR162 TBC1D31 PHLDB3 ILDR2 ALG11 VEGFC CIAO3 DKKL1 CYP26B1 CCT6A F7 ELMOD1 PPP1R3F ZNF597 CCDC126 KRABD5 BAG2
CEP120 LMNA RBM22 HEY1 PTPRU EEF1AKMT1 RBM5 MTF1 PSPC1 ADAT2 POMP CIT INSR TMEM205 ARF5 KLHL36 ASAP1 RPL38 TSPAN19 ROCK1 ZSCAN25 SPPL3 DNAH7 HMGB2 CALU
WARS1 STOM TTF1 UPF2 PRR14L ZNF18 ACTB UTP3 HPS4 KCNC1 ENTPD4 VPS8 ADSS1 PGRMC2 UMPS GALM ARSD PLK4 TMEM102 TNPO1 ARID3A MAMDC4 PDE11A CDC37L1 JAK1
RALA TSGA10 DDX21 EVPL GATA6 DAPP1 NTAQ1 DNAJB8 MS4A7 ZNF593 ETV3 RNF168 DTNB TIMM17B AKR7A2 CNTNAP2 IRF6 PEX39 YTHDF2 KLC2 LNP1 TOR2A TMEM201 MYO9A GPATCH4
PRUNE1 GRB2 RRAGA TK2 RPTOR FCHSD2 PPP2R5C PRRC1 RELCH POGZ OTUD5 CREG1 SDHD RPIA CPD U2AF1L4 CFAP20 FAM53C SPIN1 DYNC1H1 TENT5B MIB1 MED12L MPI ITSN1
RBP5 MAPKAP1 ZBED6 MAGEH1 FTSJ1 GNB4 DCAF11 SEMA3B GNA12 EXOSC6 NACC2 HELB EEIG2 TOLLIP PRKACB WDR5B FAM229B NFYC API5 SLC26A5 FSCN1 SNAP23 ERVK3-1 PEF1 TRIM52
ALKBH2 PPP3CB CRABP2 SLURP1 KLHL27 CTNNBIP1 CDK11A PTMA VCPKMT CCDC71 GLT8D1 RNF19B MIA3 RPL32 MCMBP ZNF304 LAP3 GRAMD4 REEP2 HSBP1L1 CAPS2 ZDHHC4 SRRM3 FREY1 PAK2
MTCL2 TUBGCP3 EEF1B2 DLGAP1 CEP152 ZNF827 SLC10A7 CWC27 VSTM5 SLC8B1 NAXE GRK5 SAYSD1 RTL5 COL4A3 FAM120AOS SMAD2 CFAP61 KRT8 ANO10 ZMYND15 TENT4A RND1 H2AC25 SH3D19
FAM199X C11orf97 EFCAB7 NRAP TMPRSS12 PCDHGA10 RNF222 VAV3 HSPA4L PSMD12 EIF4A2 SSRP1 SMIM5 LRRK1 ATAD5 RNFT2 DIP2B POU6F1 CFAP70 DDX39A MYLIP FYN STMND1 INTS11 ZC3H4
GUCD1 TRIR PLEKHF2 OAT RBM48 YIPF2 SNX30 EHBP1L1 RASA1 CTNND2 NT5DC2 CTSZ AAMP ZNF74 ARHGEF40 TULP4 TGDS SRARP PKHD1L1 NRXN2 DEPP1 PIGY MYADM MIOX TMEM186
ZNF654 ZHX1-C8orf76 H1-3 CRYZ POLR3C CCDC42 PCNX2 MARK4 TMED1 SUPV3L1 C20orf96 LRIG2 DRG1 MYO6 KCNH1 RCBTB1 CORO2A NUAK2 TMEM263 NOTCH1 SMIM26 ZRSR2 ZYG11B DUSP18 CENATAC
PEMT IL17RE POLL WSB2 RAB21 DIS3 KMT2A SGPP2 FAM114A2 EPHX2 ZNF664 PER1 ELL PITPNM2 SLC50A1 MTHFD1L PXK GRSF1 DNASE2 MGRN1 GARIN5A SLC48A1 MSX2 HMGA2 MRPL41
DHRS1 MON1A DTD1 LGR4 PIP4K2C GNAT2 CACNG6 LIN7C AMBRA1 GSDMA TPSG1 TMEM62 SLC1A5 ZRANB2 MEAK7 WFS1 KDELR3 GNAQ SORD SERPINH1 TNPO3 TMEM161A MAP4K2 USP28 SLC22A4
PHACTR4 USP8 HOOK1 PIP4P1 UBASH3B SEPTIN11 IST1 CA8 RANBP2 PGM2 MOSPD2 ACOT8 ODAD4 SLC60A2 RELA NUDT15 SNRNP70 NFE2L3 NSL1 GDPD5 MIX23 LHB SYTL2 BYSL CHCT1
SMUG1 LMAN2L TRIM8 NOP9 PGBD1 XTBD1 TRIM32 MLX CNNM2 DEAF1 THAP9 RPRD1B HDDC3 UPRT SNRPE GAREM1 RNF138 DARS2 NUDT18 ATP1B1 TNNT3 LMBR1L IGLV11-55 RBMS2 KLHL22
RSPH1 USF2 MYO1D TTC36 TMEM14C TINAGL1 MAP4K4 PSME4 VIPAS39 CACTIN MAJIN BCL9 INTS7 BLZF1 EIF2S2 PIP5K1A KCNV1 PLCL1 FHIP2A MNT MVP NATD1 FKBP10 DENND5B TXNDC5
ST3GAL1 BBIP1 CDK8 HSD17B6 RPAP1 LRP8 RNF103 CCDC87 RPL36AL KIDINS220 TRAF4 ANAPC7 ZDHHC14 ZMYND19 AKT2 CCS UBQLN1 WDR13 FADS6 MCAT NOX4 PPM1H SLC22A17 GRPR MRPS33
IGHMBP2 XPR1 FSCN2 JUND M6PR SELENBP1 AK4 KRCC1 TOP3A NAF1 KL FGF22 GK GAPDHS IDH3A FBXO11 RERE GIT2 LMLN H2BC15 KCNH6 PPP1R2 RBX1 DUSP6 GPC2
BCR CCDC57 PTPRN2 AHCYL1 PTGS2 LIN28A SETX ALDOA RBL1 RPL12 DBP OTUD1 SERAC1 SZRD1 POM121C DYRK1B LDLR POLR3D RAB18 ILDR1 APAF1 MXI1 HAUS8 USP30 LOC730098
CDCA7 MYO9B PRR7 TRAFD1 VASH2 TLE1 AHR RITA1 DNER BTBD1 GNPDA2 GNB2 RNF121 RGL1 CASTOR3P PSMD10 ARHGAP21 CDK2AP2 FBXO33 GPR87 PKD1 PI4K2B NRL LCN15 FCHO2
SPEF1 BRD3 FARSB TMEM14B PPTC7 KRT19 NKAP TMEM126A DERA ZNF568 FAM171B TBC1D2B FMN1 PHETA1 IRS2 ASRGL1 ITPRIP VEGFA CAPN5 VPS18 ETHE1 KLF2 NOL8 RPL7L1 FAM220A
SLC7A5 FNTB TRIM25 POLR1G FHDC1 TMEM52 RTCA ACAA1 GPR143 DENND4C ANXA4 CTF1 TSC22D1 ACP2 IL6ST ASIC1 SP4 KCNMB4 LUC7L3 USE1 BCKDHA DROSHA HERC3 NFE2 ZNF239
NXPH4 DOLK ME2 BCAT2 NKX3-2 ZBTB7C HAUS5 CALB2 KRT10-AS1 ARMC2 ENOPH1 AP3M1 FNBP4 CYP2E1 RPL11 MINDY4 ZNF785 NCAPD2 PSMC6 CHLSN MEIG1 HDAC3 INTS10 ZNF227 RBFOX2
ZC3H12C GLTP NAPB ZHX2 CPEB3 CHRNE HERPUD1 HEBP1 CHCHD3 ITGB8 UBE2Z IL15 FZD3 DIPK2A TENT2 KANK1 IL13RA1 AP4E1 CDK5RAP2 ACO2 FBXL5 DNALI1 PORCN ADPRM COQ10A
RAPGEFL1 TYW1B COA7 CFAP99 NSMF MYSM1 EXOSC4 NR4A3 NDUFA12 CITED4 NT5M SH3GL3 NME7 PLEKHM3 DMTF1 FPR3 ADO HCN1 MYRF NUDT19 BST2 PRDX3 PIGZ PRPF19 SLC35A4
PTCD2 KNL1 PIK3CA ZNF44 PPDPF ZFAT SMG9 ERI2 KIF18B SKIL CEBPD POLR2H GSTCD NFKB1 UCKL1 PPRC1 COL27A1 DYNLRB1 NPW DDX23 FBF1 ZNF124 ZNF71 UBE2F-SCLY UBE2H
NAPG GTF2F2 ZNF670-ZNF695 PLK2 TCHHL1 MED22 UTP15 ZNF709 ZCCHC10 TAFAZZIN BPIFB2 SLC46A2 GOLPH3L SMG1 MATCAP1 VWC2L CEP135 TTC12 RCOR3 MIS18BP1 ESRP1 TIMCC CDH2 TNFAIP2 ZP2
COX6A1 KIF1C LRRC15 FICD AFG2A IFT140 SYCE3 ZSCAN30 PHF8 LRRN4 MYNN WDR37 ADPRS WDHD1 ITPKB GNL2 THAP11 CDC20 DNAJA2 HIRA HES2 SRCAP LPGAT1 ZBTB18 FOXN4
CABLES1 ARCN1 NEIL2 FKBP4 INTS15 DCTN1 SERINC4 NDUFB10 MTERF4 BBS1 C12orf71 EVC2 SNN CFAP92 CISD1 GAPVD1 CDCP1 AP1G1 SMC3 HSF1 ALDH5A1 SPG11 INCENP IGLV3-19 ESRRA
ZCWPW2 IL17RC UBE2G2 CENPBD1P LAMP1 UTP25 HADH SUGT1 GJC3 PPP1CA RHPN2 TMEM45A CBX3 PTPRD RELL2 IQGAP2 CHAT NAGLU CCDC88C SETDB1 MYL6B ZNF263 SAXO2 MAN2A1 ASXL2
CDC25B CYTH1 MAN1B1 TRNAU1AP EXT1 CPNE5 ZNF530 DPM1 TXNL1 PAICS TSPAN13 HAGHL ZNF317 CACNA1B PSMG2 HAUS4 NPRL3 ARID1A BTF3 ZNF652 LAMTOR5 VTA1 MAPK9 KCNH7 ZBTB24
TMEM164 PTPN21 RUVBL1 PPP1R3G AGFG2 QRICH1 CCDC171 STAG1 EXD1 TIRAP SUMO1 DNAJC8 SPDEF TRMT112 HTR1E MRPS30 NAXD C2orf68 PDXP DISC1 SHISA9 WDR18 SPTAN1 VCF2 PABIR2
PSMD9 RBM41 PNPLA6 PLA2G4F ATP5MF RAB2B LAMTOR4 VPS72 PSMG1 SYDE1 PLCB3 TRPS1 CKAP5 CEP63 LIN7B CBX5 B4GALNT4 TBCEL MRPL20 ELP2 ZNF695 CHD7 ATP8A1 SEC61A2 ZKSCAN2
USH1G NWD1 MTHFS RNFT1 WRNIP1 FLYWCH1 TSC22D4 XPA RHOG AK7 ERF PSMA1 RASD1 HEATR5A SCML1 CLCN6 TNFSF13 IFT122 DDA1 MCF2L RSF1 EHF SLC6A6 BCL2L2 H2AC12
BBS2 RABGAP1L MYO7A CACFD1 IFI6 MFSD1 SPAG17 GYG1 PGLS PATL1 TNS2 CES3 WWP2 RIDA ZNF280C PIGH RPLP1 TPR VPS37C CCDC59 ARL5B GRHL1 CRTC1 GATM LARP1B
LAMB2 AMER1 SIKE1 TGFBRAP1 HPS6 MICOS10-NBL1 CSTF1 MAP3K13 ALDH1B1 GMDS GPHA2 HOMER3 CDK19 CALM3 SHPRH CDS1 TAS2R1 ZNF75D SLC12A6 OXLD1 CORO1B PHB2 ZFYVE19 TP53 FBXW11
CZIB PDS5B LMNB2 CHMP5 AIRIM RRAGB LINGO1 SNX31 SMPDL3B WDR82 SARS1 TMEM181 BOD1 SRFBP1 TMEM256 EPM2AIP1 VTI1B NUTM1 ETFB CYP2S1 TFCP2L1 MDN1 NUSAP1 LRRC57 DCUN1D3
PYGB DNAJC19 MS4A15 SLC43A3 ACTR10 SERF2 SLC41A2 C1orf174 EHBP1 TBC1D16 STK40 TESC SPAG4 ABLIM2 SDR39U1 SAMD4A PIN1 BTN3A3 MBTD1 GTF2E2 TGS1 ZFP36L2 SERP1 POC1A COQ2
NEK8 SRSF5 NKIRAS1 MLXIPL TNKS2 H2BC12 PVR QRSL1 ANKDD1A ACP7 ALKBH3 UBXN7 ZNF443 SMARCC2 FGGY CLK3 UHRF2 ADHFE1 NEURL3 RNF214 KDM1B RP2 SLC4A8 CTDNEP1 GSK3A
RPL26L1 PNPLA4 ZNF622 SLC15A4 CRISPLD2 CDIPT ZNF449 KLHDC1 POU4F2 UXS1 MON2 PIGG MTCH2 ATG7 RPUSD2 PCP4L1 TCF7L2 MCC RAB1A KRAS IFT81 WEE1 TTC4 POLR2I SLC7A1
KRABD3 TDRD5 MSMO1 PDZRN3 RPL35 UBE2Q2 GON4L ZBTB44 MGME1 KIAA1671 CYP2J2 ZNF487 FAM187A SPTLC1 H2BC9 ZNF671 PYCR2 KIFBP SLC39A1 DNPH1 BLNK GASK1A MAP3K10 B4GALNT2 CDIN1
ARSJ MICOS10 ZNF555 BARHL1 CSTF2T VOPP1 RPS11 MAF RORB FAXC ZNF454 NABP1 TMEM138 ZFP90 CENPA EDN1 ZNF174 CRELD2 MOB3B THAP10 PPP1R15A STIM2 DHX37 SGTB DOP1A
ZNF382 PAK1IP1 PEAK1 TATDN3 TEX48 C6orf132 MIGA2 EYA3 NXT1 FBXO3 STEAP3 ATXN7L3 HIVEP3 HSCB HARBI1 ALAD NAIF1 TIMP2 MCUB WDR26 MAP6D1 DHPS ABCF2 BET1 GDF5
TEX2 TNK1 DUSP13B ACTRT3 THTPA C1orf159 ATL1 BPNT2 MAP3K21 SPAG7 SFXN3 MEGF9 PSIP1 RDH10 ERBIN ZNF354C C17orf75 OR56A3 ERVV-2 PA2G4 VPS37D AP1G2 PRKX MNS1 SPRED1
FLT3LG MACC1 NRBP2 CCNE1 UEVLD FAM174A PRR14 IRX6 ZSWIM7 ERGIC2 CENPW MRE11 NEK1 IQCH TPGS1 TCF7 TRMT1L IRX3 EFR3B DISP3 SCIN INIP TMEM210 UQCC2 STK36
CFAP157 CDC42EP4 SLC49A3 FGD4 SPC24 ZNF589 PSMD3 GTF3C5 SHISA4 SH3BP4 CMSS1 KCTD3 CEP57L1 GCLM PSRC1 ELF4 CLDN3 GPRASP3 ABHD11 GPT PPM1G SACK1G TMEM11 TTC21A ZFYVE26
INKA2 ZNF761 ENAH SYNJ2BP ERMN SLC25A39 RPL17-C18orf32 DRC8 NBR1 IFIH1 PPIA MIER1 HINT3 XRN1 NF1 ZNF598 DOLPP1 IGFBP7 ZNF670 TMOD2 RPN1 ABHD10 TIMM10B CAPZA2 PIM2
BEST1 STARD10 ANKRD18A F5 CFAP410 PCGF3 COL6A1 ADGRA3 MYBL2 BBOF1 BLCAP SHLD2 HOXD12 RAET1G PCED1B DLX5 LYRM4 NIF3L1 DHDH SYNGR4 LRRC8C VSIG10 SEPSECS GIMAP8 DERPC
RSAD1 ATP5F1A XPNPEP1 EXO5 PPIH LOX MYZAP BCAS1 MINK1 QSOX1 MRPS9 CDC6 GTF2H1 BUB3 ZNF362 SDAD1 TSTD2 RAG1 ZFP2 HYCC2 EVI5L ATM PLPPR2 ZNF248 GPALPP1
FOXO4 TTLL12 CLCN4 AGTPBP1 CSK STRBP ADAM12 RHBG SS18 ZNF106 FAM163A LRP1 NAB2 TMEM109 FERRY3 NLGN1 ZNF710 SETD6 RPP25 FAM151B CLDN16 QPRT BIRC7 FKBP14 CELSR1
DDX27 DNAJC5 FHOD3 ARHGEF38 CRTC2 LYPD6 UBE3D ATG9A CBX1 CTSF PRELID3A TSNAXIP1 HES7 RAB32 PANX2 NDUFS7 RIC8B GPX4 GEM CYB5B ARHGDIG ZNF141 KDF1 ZNF536 LRRC8A
IRAK4 TMEM115 NUDT12 BTD MYOF ALDH1L1 BBX MMD2 RPLP0 HOXA2 SPTLC3 ZNF514 CDK11B POLE4 PKNOX2 HNRNPL PPP2R5D B4GALT1 LGALS8 NUP155 HSPB2 IFFO2 MTF2 CAMKMT RSL1D1
CCDC13 EIF1AD GLMN TUBG1 PRNT SEMA3D RASSF5 C2CD2 CNN2 SSR3 TTC17 APEH HINFP MED29 GSTA4 SYNE4 SLC7A6OS DHFR SON LGALSL GPR39 GTPBP2 TRIAP1 VTI1A UBE2N
ZNF8 FBXW2 RAD21L1 GPX8 ADARB1 IER5L PIAS1 ARFGEF2 CCDC102B CYBRD1 TTLL6 PABPC1 KCTD11 EXD2 WSB1 LIN52 PCDHB6 ATP6V0A2 ZNF414 CCPG1 DMAC2L MAPK3 GPM6B TMPPE TMX3
RFX6 MOGS TMTC3 MMUT DIDO1 SLC47A2 ADAM29 DNAJC14 RNF181 CENPL NECAB3 DHRS13 GNA13 TCTN3 MCCC1 KCNG2 MRPL11 PKN3 SUOX RAPGEF5 STXBP3 CDYL2 ATP2B1 AMIGO1 ANKFY1
ZSWIM4 ACOT11 PHLPP1 NRN1L GUF1 COPS3 SBK1 NIBAN2 TTC5 WDR89 MSL1 ISOC1 PRDM5 TELO2 ATP6V1B2 ZNF345 REEP5 VTCN1 REL B4GALNT1 ALG5 ELF5 DYNLT3 SPA17 EEIG1
LINC02694 TOP3B AQR ASPG SLC2A6 CYP46A1 HBEGF CIC BSPRY EID1 ETV7 ABAT NYAP1 KCNK15 CKLF-CMTM1 KAT2B SLC16A13 PLPP5 TRPM2 ERO1B RREB1 INTS14 MED18 VPS39 MUC1
HIVEP1 TRIM14 ZNF383 APOO IFITM10 ENPP3 ZNF324 CD40 MAF1 KCMF1 PPHLN1 DDX51 MDH2 GNAS ARK2N SRSF6 HMGA1 PGGT1B CABYR ZDHHC21 ABHD12 TXN2 TFE3 LACTB2 DDX42
SGMS1 SLC25A19 RAB11FIP2 AK2 RASSF6 AP1M2 MPC2 RCOR2 FBXW7 HTATIP2 RABGEF1 RDH11 ARID4A TMEM140 CIP2A TTC6 EBF2 PDXK DPYSL5 PLAAT2 ABCC11 EXOC6B C1GALT1C1L IWS1 TRPM7
MTHFSD FOXK1 RO60 FUZ TM4SF1 PLA2G4A GH2 FLOT2 OR4D9 KTI12 SGSM2 CPSF4 CLNS1A PDCD5 TMIE WIF1 CCDC184 KIF20B FASN ATXN1 TFEC TPT1 ZNF615 ZNF229 PCBP1
ZC2HC1C CDC40 RNF126 SCO2 TBPL1 GPR19 GAN PRPF18 ACBD4 VPS26C PLEKHG5 GNAI2 IFT25 OSR2 STOML1 TMEM168 TMEM53 RASSF10 PPWD1 ASAP2 ACP1 OSER1 APC CCDC191 H3-3A
ATF7 SPOPL NDUFB8 CLDN1 TOP1 BCL2 KHDRBS1 ENOSF1 DNAJC10 SFT2D3 LRRC34 ENPP5 ATAD3B CCT7 MDM4 TNKS GINS2 FANCG SLC35B3 TAF11 SLC25A13 NGDN SDF4 MLH1 ZFAND4
BCL3 SLC66A2 CACUL1 MACROD1 TEX22 ING5 SCN4B RPGR ZSCAN5A AEN POLR2A MPHOSPH6 TDRD7 CCDC121 DTX3L TTYH3 FRRS1 EDAR RGP1 ZSWIM6 KIF3B AGPAT2 FAM53B CR2 TTC16
UBE2C SLC2A13 SCGB2A1 TPCN2 SP1 ZNF799 GMFG KIF23 LRTOMT UBE2L6 PFAS DHX30 NCAPG2 DUSP12 FANCI ERLEC1 TECR PTPRCAP ANTXRL LRRIQ3 ARF3 ZNF609 POLR3E PLXDC1 WIPI1
CRYBG3 SLBP HCFC1 PPFIA1 CDAN1 PLSCR1 IRX2 TMEM183A ZBTB37 PIGB ATP8B1 FAM156A USP40 COA3 RPS27 MUL1 HELQ PHF12 FERD3L CPLANE1 PTPN3 FBXO17 SCAF8 FITM2 HACD4
RPS6KB2 NUDT4 FAM20B RIBC1 KIAA1586 TBC1D14 NDUFB4 TRIT1 TYMP ATP5F1D DUSP23 LRP11 DNAJC4 DNAI4 ASTL ADNP BRSK2 SAMM50 EBNA1BP2 ASB8 PINK1 RBM14 TLNRD1 TREH C9orf43
TIMM21 SLC12A8 TTF2 AREG DHRS3 EPHB3 MLNR POLH MSX1 THSD4 ARSK SAMD9 CLIP2 TMEM184B PSTPIP2 STARD6 MYO5C UBQLN4 RAB4A UBA3 CHAMP1 STX16 CFAP418 NME9 MAIP1
DNAAF1 TSLIG2 EXOC3L1 MKS1 MZF1 NOC2L ZSCAN20 CDKN2C KLF15 TBXAS1 THRAP3 SH3GLB2 TPRA1 NTRK1 MCM5 N4BP2 CBLL1 TFAP4 ADAMTS17 CLPSL2 CLPB GFOD2 SHISA8 ZNF878 TAF1B
PARP1 PNISR UBE2J1 NUP153 PIK3R2 HIF1A ANGPTL4 TMEM214 PXDNL PUM2 ARL13B STX17 LSM6 COMMD2 CFAP52 INTS12 PDK2 EXOSC1 MKLN1 PLA2G4D QTMAN C1QL4 EIF4A1 DSP DRC7
FMO4 LRGUK APLP2 HNRNPA0 GUSB JAM3 SSC5D PHTF1 IGLV6-57 CCT4 GPR21 CCDC117 ZFYVE9 SETD5 STMN2 AHNAK RBM6 DCLRE1C DCAF8 LRRC45 KRT86 CAMK2N2 USP5 SAFB KBTBD4
JRKL TM9SF4 EBF3 MID1 REXO2 RHEBL1 PSMC3 MSI2 CAPN7 MTNAP1 TMEM97 CEP57 SPRED3 CYP26A1 ARHGEF4 CCDC28A-AS1 TBC1D22B FOXJ1 TLE6 ZNF253 ANKLE2 YWHAG THAP3 ASAH1 ZNF384
SFTPA1 EIF2S3 NUDCD2 CSNK1G2 PPP2R5B RPL18A ERAL1 IL5 CYP20A1 TMBIM4 RASEF NMNAT1 EXOC1 TENT4B ANKS1A C22orf23 VASP SORCS2 NUP160 FGF9 CYC1 CCDC6 KCTD15 TEX30 KDM2A
RPAP2 SLC25A33 RPA2 CATSPERD LRP2BP DGKG CLIP4 HSPA4 PRRT1B KMT5C ROGDI GPR107 ANXA9 OSBPL3 OSTC LYSMD2 KIF20A GEMIN5 SSC4D CYB5R5 VPS37A GRIPAP1 DIP2A ZNF337 PDGFRA
BAP1 DPYSL3 PARD3 UPP1 INVS ZNF396 NAE1 ARHGAP32 PTCD1 PIGS NICN1 N4BP2L2 TRNP1 CACNG2 CACYBP MRPL17 SNRNP25 WDR38 DIABLO RFFL HINT1 WT1 PPIL3 TMEM43 MRPS35
PACSIN1 NHSL1 HMBOX1 RTF1 GHR FAH ST20 KLF8 PIMREG RALY COX16 RSBN1L EIF2B2 TRAPPC9 RPL9 FNBP1 DAP RAD51AP2 MAML3 KIF13A FAM76B SAR1A ROBO3 MARK3 SND1
OR51D1 ZNF578 STK24 PCDHB7 FGF11 TMEM198 ZNF442 DR1 FAM241B CARINH PPP1R12C UBE2B TAGLN WDR1 NIPSNAP2 PFKL PENK TRAPPC11 DCTN3 AZIN2 ITPR2 TMEM132E RIMS2 NDUFA10 TMEM178B
